Gene list: hemopoiesis (GO:0030097)
Species: Drosophila melanogaster
Database: FlyEnrichr library GO Biological Process GeneRIF Predicted zscore
Set type: genes predicted for the term from their co-expression with genes already linked to it

Genes (13):
Akap200, aop, Ge-1, Hem, Klp61F, kuz, Lam, pav, pds5, Spc105R, Src42A, Vang, Wnt5
